Organism: Homo sapiens
Source: ChEA3 tissue library, circulatory
Content: genes co-expressed with the factor in samples of this tissue

Co-expressed genes (300):
HNF4A, PDGFA, WDR36, ZNF99, OR7E162P, AC006509.7, ANKRD36BP1, RPS13P2, RP11-354K4.1, PPM1N, ITPRIPL1, RP1-190J20.2, BICDL2, ABC13-47656900H15.1, CEPT1, ADH6, SLC60A2P1, RPS3AP46, RP11-113I24.1, CNEP1R1, TTC39C, EEF1A1P31, KB-1980E6.2, APOOL, UBTFL9,
DCD, TTLL2, CELF5, FAR2P1, DCLRE1C, AMER3, GRIN2A, C19orf67, RP11-365F18.3, HMGN2P17, AC002429.5, GJD2, ARF6, SLC25A48, SLITRK2, CTD-2369P2.10, NCR1, SIX3, SLC35F1, UNGP1, POTEI, MTR, ZNF333, DCAKD, LRTM1,
LGI1, ZDHHC8BP, LYPD5, FAM124A, PCDHB1, MYO3B, ARID3A, PCNX2, CHST5, RP13-93L13.2, RP5-928E24.4, TTC22, BTN3A2, ELAVL3, ANKS1B, CNDP1, RP11-629F19.1, KLHL35, ZC3HAV1, CNOT7, OR9Q1, PDZD7, DNAJA2, GCM1, ARHGEF26,
MEFV, RP1-296G17.3, RP11-617J18.1, Z97634.3, RP11-24B13.2, AC013474.4, RAD52, PCDHA5, INPP5F, CNOT9, KCNG4, AC083899.1, DDX52, SPATA17, NOG, ZNF2, ADD2, RP11-209M4.1, RP11-492D6.3, GPR157, GBP1P1, ZNF268, RIC8B, PLEKHS1, LYPD4,
MARCHF6, ARX, CIROZ, MIX23, CRB1, RP11-154D6.2, IQCN, MTHFD2P1, AC073055.2, MIXL1, PLD5, NUTF2, ZNF688, PLAG1, UBTFL11, GRM3, SENP7, NKX3-1, ZNF114, PRRT2, HTATSF1P1, MTND4P30, LLNLF-187D8.1, RP11-15G8.1, GGT6,
PHACTR3, LIN52, VDAC1P8, TBXA2R, STK31, RP11-358L22.2, EIF5AL1, EIF5AP2, TMEM68, TCAM1P, PGBD5, OR51E2, METTL2A, PPIL6, LRRC19, ONECUT3, PATJ, LRRC4C, CCT6B, HOMER2, IFNL3P1, SLX4IP, BCDIN3D, SCYL3, GAN,
CCDC158, UPK3BL1, RNF222, ZNF284, NMD3, SYT12, RP11-451G4.2, FFAR2, RAPGEF4, SULT1A1, FZD5, ASIC2, FAM76A, ASB8, KCNT1, WNT3, KAT7, G6PC2, ZNF462, SKIDA1, TCTN2, IGHVII-20-3, LDLRAD1, AC004386.4, NEK8,
TBR1, SCAND3, CCNB3P1, DLX6, CACNA1E, AC091493.1, RP11-401N16.2, TAT, SENP5, CRIPT, ZNF280B, RP11-480I12.9, AC013470.8, TBX6, RIPPLY3, THRB, SLC17A8, CNR2, MARCKSL1P2, KLHDC7A, CEACAM22P, PER2, AC000367.1, PXYLP1, PAN3,
SLC7A9, TCF24, CTD-2521M24.4, SLC4A1, SLC25A45, FAM171B, ADAM29, SHISA2, FKBP9P1, SYT14, CTD-2192J16.17, ZNF121, FAM186A, TMTC3, C2orf68, ABC7-42418200C9.1, SLC3A1, POU2F3, RPL23AP87, BCL11A, LCMT2, ZBTB8B, LEAP2, FAM110D, RPS6KA6,
LYSMD1, GEMIN6, SOX11, RNF2, ST8SIA1, SLC24A2, GABBR2, PNPLA1, OPRK1, DDX25, ARHGAP44, FEM1A, MLLT3, AICDA, TDRD12, KIF3B, ZC3HAV1L, CTC-479C5.12, GPR35, MYO15A, CAPN12, ECT2L, FUT2BP, AFMID, WDR55,
TRIM72, CICP27, DPP6, BAP1, SPX, RAP2C, COG8, RP11-324H7.1, POLD3, RP11-484L7.1, CEACAM8, CDKL1, CTSW, EFNA5, FKBP1C, KCNJ14, ACVR2B, CFAP251, PRRG3, IBA57, CEP43, TPM4P1, MOCS3, KLRK1, EFCAB11,
RAB12, AARS1P1, ABC12-47043100G14.2, ABHD17AP7, AC003958.6, AC004062.2, AC004866.1, AC005040.3, AC005042.1, AC005176.1, AC005176.3, AC005178.1, AC005626.3, AC005741.2, AC005777.3, AC005794.1, AC006070.12, AC006133.7, AC006328.1, AC006328.9, AC006335.10, AC006390.4, AC006499.9, AC007115.3, AC007322.1

Transcription factor: ZNF285 (zinc finger protein 285)
